Organism: Macaca mulatta
Source: Gene Ontology annotations
Aspect: molecular function
Evidence codes: IBA biological aspect of ancestor; IEA electronic annotation

Genes annotated directly (2):
- PTGDR2: enables, IEA
- PTGFR: enables, IEA; IBA

GO term: prostaglandin F receptor activity
Combining with prostaglandin F (PGF (2-alpha)) to initiate a change in cell activity.
Identifier: GO:0004958
Synonyms: PGF(2-alpha) receptor activity
Parent terms: is a prostaglandin receptor activity
